# melioidosis

Organism: Danio rerio
Source: Alliance of Genome Resources disease annotations
Evidence codes: IEA electronic annotation

A primary bacterial infectious disease that results in infection, has material basis in Burkholderia pseudomallei, which is transmitted by contact with the contaminated water or soil. The infection has symptom fever, has symptom respiratory distress, has symptom chest pain, and has symptom stomach pain.

Associated genes (6):
- tlr5b (toll-like receptor 5b): implicated via orthology, IEA based on TLR5 (Hsa) | marker via orthology, IEA based on TLR5 (Hsa)
- ifnphi3 (interferon phi 3): marker via orthology, IEA based on IFNA1 (Hsa)
- serpinf1 (serpin peptidase inhibitor, clade F (alpha-2 antiplasmin, pigment epithelium derived factor), member 1): marker via orthology, IEA based on SERPINF1 (Hsa)
- ifnphi2 (interferon phi 2): marker via orthology, IEA based on IFNA1 (Hsa)
- tlr5a (toll-like receptor 5a): implicated via orthology, IEA based on TLR5 (Hsa) | marker via orthology, IEA based on TLR5 (Hsa)
- irak3 (interleukin 1 receptor associated kinase 3): marker via orthology, IEA based on IRAK3 (Hsa)

Identifier: DOID:5052
Synonyms: acute and fulminating melioidosis; melioidoses; Nightcliff gardener's disease; pseudoglanders; subacute and chronic melioidosis; Whitmore's disease
Parent terms: is a primary bacterial infectious disease; is a Burkholderia Infections
